graft-versus-host disease
Xenopus tropicalis, Alliance of Genome Resources disease annotations

An immune system disease that is characterized by recognition by mature donor T cells, that contaminate the allogeneic bone marrow, of the recipient's tissue as foreign, causing a severe inflammatory disease characterized by rashes, diarrhea, and liver disease, and that has material basis in an associated with variation in the interleukin-10 gene (IL10) on chromosome 1q32.

Identifier: DOID:0081267
Synonyms: Graft-Versus-Host Diseases; Graft vs Host Disease; Graft-vs-Host Diseases; GVHD; GVHDS; Homologous Wasting Disease
Parent terms: is a immune system disease
Evidence codes: IEA electronic annotation

Associated genes (61):
- abo (ABO, alpha 1-3-N-acetylgalactosaminyltransferase and alpha 1-3-galactosyltransferase): implicated via orthology, IEA based on ABO (Hsa)
- abo.2 (ABO, alpha 1-3-N-acetylgalactosaminyltransferase and alpha 1-3-galactosyltransferase gene 2): implicated via orthology, IEA based on ABO (Hsa)
- abo.4 (ABO, alpha 1-3-N-acetylgalactosaminyltransferase and alpha 1-3-galactosyltransferase gene 4): implicated via orthology, IEA based on ABO (Hsa)
- adipoq (adiponectin, C1Q and collagen domain containing): marker via orthology, IEA based on ADIPOQ (Hsa)
- apoa4 (apolipoprotein A4): marker via orthology, IEA based on APOA4 (Hsa)
- azgp1 (provisional) (alpha-2-glycoprotein 1, zinc-binding (provisional)): implicated via orthology, IEA based on RT1-A1 (Rno)
- ctla4 (cytotoxic T-lymphocyte associated protein 4): implicated via orthology, IEA based on CTLA4 (Hsa)
- f3 (coagulation factor III (thromboplastin, tissue factor)): marker via orthology, IEA based on F3 (Hsa)
- fas (Fas cell surface death receptor): marker via orthology, IEA based on FAS (Hsa)
- faslg (Fas ligand): marker via orthology, IEA based on FASLG (Hsa), Faslg (Rno)
- foxp3 (forkhead box P3): marker via orthology, IEA based on Foxp3 (Rno)
- gstm1 (glutathione S-transferase mu 1): implicated via orthology, IEA based on GSTM1 (Hsa)
- hgf (hepatocyte growth factor): implicated via orthology, IEA based on HGF (Hsa)
- hsp70 (heat shock 70kDa protein): marker via orthology, IEA based on Hspa1a (Rno), Hspa1b (Rno)
- hspa1b (heat shock protein family A (Hsp70) member 1B): marker via orthology, IEA based on Hspa1a (Rno), Hspa1b (Rno)
- hspa1l (heat shock protein family A (Hsp70) member 1 like): marker via orthology, IEA based on Hspa1a (Rno), Hspa1b (Rno)
- hspa8 (heat shock protein family A (Hsp70) member 8): marker via orthology, IEA based on Hspa8 (Rno)
- ifng (interferon gamma): implicated via orthology, IEA based on IFNG (Hsa)
- il10 (interleukin 10): implicated via orthology, IEA based on IL10 (Hsa) | marker via orthology, IEA based on IL10 (Hsa)
- il10rb (interleukin 10 receptor subunit beta): implicated via orthology, IEA based on IL10RB (Hsa)
- jak3 (Janus kinase 3 (a protein tyrosine kinase, leukocyte)): implicated via orthology, IEA based on Jak3 (Rno)
- LOC100490728 (major histocompatibility complex class I-related gene protein-like): implicated via orthology, IEA based on RT1-A1 (Rno)
- LOC100491571 (histo-blood group ABO system transferase): implicated via orthology, IEA based on ABO (Hsa)
- LOC100491742 (histo-blood group ABO system transferase): implicated via orthology, IEA based on ABO (Hsa)
- LOC100491908 (histo-blood group ABO system transferase): implicated via orthology, IEA based on ABO (Hsa)
- LOC100492907 (histo-blood group ABO system transferase): implicated via orthology, IEA based on ABO (Hsa)
- LOC101734865 (histo-blood group ABO system transferase): implicated via orthology, IEA based on ABO (Hsa)
- LOC116406760 (histo-blood group ABO system transferase-like): implicated via orthology, IEA based on ABO (Hsa)
- LOC116406858 (high affinity immunoglobulin gamma Fc receptor I-like): implicated via orthology, IEA based on FCGR3A (Hsa)
- LOC116406860 (Fc receptor-like protein 3): implicated via orthology, IEA based on FCGR3A (Hsa)
- mhc1-uaa (major histocompatibility complex, class I, UA alpha chain): implicated via orthology, IEA based on RT1-A1 (Rno)
- mhc1-uba1.2 (major histocompatibility complex, class 1, UB alpha chain, subfamily 1, member 2): implicated via orthology, IEA based on RT1-A1 (Rno)
- mhc1-uba12 (major histocompatibility complex, class 1, UB alpha chain, subfamily 12): implicated via orthology, IEA based on RT1-A1 (Rno)
- mhc1-uba13 (major histocompatibility complex, class 1, UB alpha chain, subfamily 13, member 1): implicated via orthology, IEA based on RT1-A1 (Rno)
- mhc1-uba13.3 (major histocompatibility complex, class 1, UB alpha chain, subfamily 13, member 3): implicated via orthology, IEA based on RT1-A1 (Rno)
- mhc1-uba13.4 (major histocompatibility complex, class 1, UB alpha chain, subfamily 13, member 4): implicated via orthology, IEA based on RT1-A1 (Rno)
- mhc1-uba15 (major histocompatibility complex, class 1, UB alpha chain, subfamily 15): implicated via orthology, IEA based on RT1-A1 (Rno)
- mhc1-uba16 (major histocompatibility complex, class 1, UB alpha chain, subfamily 16, member 1): implicated via orthology, IEA based on RT1-A1 (Rno)
- mhc1-uba16.2 (major histocompatibility complex, class 1, UB alpha chain, subfamily 16 member 2): implicated via orthology, IEA based on RT1-A1 (Rno)
- mhc1-uba16.3 (major histocompatibility complex, class 1, UB alpha chain, subfamily 16, member 3): implicated via orthology, IEA based on RT1-A1 (Rno)
- mhc1-uba2.2 (major histocompatibility complex, class 1, UB alpha chain, subfamily 2, member 2): implicated via orthology, IEA based on RT1-A1 (Rno)
- mhc1-uba4 (major histocompatibility complex, class 1, UB alpha chain, subfamily 4): implicated via orthology, IEA based on RT1-A1 (Rno)
- mhc1-uba5 (major histocompatibility complex, class 1, UB alpha chain, subfamily 5): implicated via orthology, IEA based on RT1-A1 (Rno)
- mhc1-uba6 (major histocompatibility complex, class 1, UB alpha chain, subfamily 6, member 1): implicated via orthology, IEA based on RT1-A1 (Rno)
- mhc1-uba7.2 (major histocompatibility complex, class 1, UB alpha chain, subfamily 7, member 2): implicated via orthology, IEA based on RT1-A1 (Rno)
- mhc1-uba7.3 (major histocompatibility complex, class 1, UB alpha chain, subfamily 7, member 3): implicated via orthology, IEA based on RT1-A1 (Rno)
- mhc1-uba7.4 (major histocompatibility complex, class 1, UB alpha chain, subfamily 7, member 4): implicated via orthology, IEA based on RT1-A1 (Rno)
- mhc1-uba7.5 (major histocompatibility complex, class 1, UB alpha chain, subfamily 7, member 5): implicated via orthology, IEA based on RT1-A1 (Rno)
- mhc1-uba7.6 (major histocompatibility complex, class 1, UB alpha chain, subfamily 7, member 6): implicated via orthology, IEA based on RT1-A1 (Rno)
- mhc1-uca (major histocompatibility complex, class 1, UC alpha chain): implicated via orthology, IEA based on RT1-A1 (Rno)
- mhc1-uda (major histocompatibility complex, class 1, UD alpha chain): implicated via orthology, IEA based on RT1-A1 (Rno)
- mhc2-dab (major histocompatibility complex, class II, DA beta): implicated via orthology, IEA based on HLA-DPB1 (Hsa)
- mki67 (marker of proliferation Ki-67): implicated via orthology, IEA based on MKI67 (Hsa)
- mr1l (major histocompatibility complex, class I-related like): implicated via orthology, IEA based on RT1-A1 (Rno)
- mthfr (methylenetetrahydrofolate reductase (NAD(P)H)): implicated via orthology, IEA based on MTHFR (Hsa)
- nr3c1 (nuclear receptor subfamily 3 group C member 1): implicated via orthology, IEA based on NR3C1 (Hsa)
- pdgfb (platelet derived growth factor subunit B): marker via orthology, IEA based on PDGFB (Hsa)
- ptpn22 (protein tyrosine phosphatase non-receptor type 22): implicated via orthology, IEA based on PTPN22 (Hsa)
- tp53 (tumor protein p53): marker via orthology, IEA based on TP53 (Hsa)
- vegfa (vascular endothelial growth factor A): marker via orthology, IEA based on VEGFA (Hsa)
- vegfb (vascular endothelial growth factor B): marker via orthology, IEA based on VEGFA (Hsa)
